Organism: Homo sapiens
Source: Harmonizome dataset ENCODE Transcription Factor Binding Site Profiles (part 2 of 2)
Set type: transcription factor binding site profile
Association: gene-transcription factor binding site profile associations by binding of transcription factor near transcription start site of gene in cell line
Measurement: transcription factor DNA-binding by ChIP-seq

Genes, continued:
ZNG1A, BDH1, PDE12, CWF19L1, DTWD1, CAPN7, TMEM267, FKBP15, CARMN, IRF2BPL, ZNF148, MIRLET7I, CHRNB1, TDP1, ARC, SPTAN1, CNTROB, JMJD7-PLA2G4B, POLR2J2, TRAPPC3, SMPDL3A, R3HCC1, KIAA1586, TFRC, SIPA1,
OR4F29, LGR4, METTL21A, SPDYE2B, MIR1915, H2AC17, CYP2D6, ZNG1B, ZNF708, LAMTOR5, RAD1, TMEM14B, INPP1, SLFNL1, KANSL3, SDE2, GDF9, ENO1, LYRM1, H2BC11, KRTAP10-12, MCC, ATP7B, LOC90784, AMH,
SCRN1, ASMTL-AS1, LOC100289361, IFT70A, HIGD1B, LMNB1, LINC00339, ATP6V0B, IFITM2, FAM138A, TRMO, CRYZ, PITHD1, PEAK1, EHMT1, NBPF1, MTIF2, MARCHF2, ZNF250, UAP1, DBIL5P, PPIAL4D, DEGS2, PANK3, OCIAD2,
DGKI, TXNDC17, PSMC1, AZIN1, TBK1, ERCC6L2, OSBPL10, ZNF775, LOC100134368, SNRPD3, SNRPA1, KCTD20, RPL21P44, HES7, YARS1, SLC31A1, HMGN2, IER5, MYO9B, PSRC1, RPL10A, MIR3613, DND1, RHPN1-AS1, DHRS13,
DHRS3, CENPP, KLF11, SNTB2, TMEM39A, ECD, ZNF503, TES, RHOU, DHDDS, PACS2, GEMIN8, MDC1, USP45, CCDC117, ZNF714, CES1, SLC5A2, ING5, RIPOR1, ZNF219, ZNF555, TSPY8, FAM25G, SNORD45A,
RPS17, C12orf57, MARCKS, POLD4, SULT6B1, CPT2, RAD23B, MRPL48, PSMD9, SHC3, TLN2, CCDC22, H4C3, NACA, SLC35E3, EPHA2, NOL8, ZFYVE16, MCM4, TMEM88, S100P, NIBAN2, TSEN54, AMDHD2, TRIM73,
LOC642361, KLHL21, RIPK4, SPCS2, HECTD3, CNDP2, SPTBN5, C6orf120, ZNF799, CORO1C, NOP14-AS1, CACYBP, ADD1, FLJ42627, MIR3689C, C16orf95, CLU, FBXO5, DUX4L8, EBAG9, SH2B3, PGRMC1, NSA2, SF3B6, LZTR1,
BLOC1S5, GSTT2B, FAM8A1, RAP1GAP, CHCHD7, ADAM1A, SELENOH, KNTC1, POFUT4, PLEKHG6, RPL41, NEK6, LZTS1, LOC645166, ENTPD8, ZFAS1, CAPN15, KRABD4, ATAD3A, MYH10, KLF9, VWCE, HS3ST3B1, CDRT15P3, DTL,
USP3, FAM3C, MELTF, SCARNA27, VTI1B, ZNF335, HEBP2, ARRDC1-AS1, ZNF268, ETFDH, PSG8, BTG1, OSBPL8, DLEU2, CLEC18C, TTC41P, MIR30B, MARCHF3, PSMD8, BNIP3L, CAMK2D, WDR74, PSMB3, ZNRF1, RETREG3,
MMP19, GPBP1, ZNF233, TATDN2, GPR83, GALNT2, GORASP2, TSPY4, OPA3, APOL2, TRAF4, EPN2, USP8, CCDC24, CIMAP1A, IFT88, EPB41L2, ADCY10, SULT1A2, SPRYD7, MIR659, EMG1, OR7E91P, WSB1, LOC283335,
PRAMEF9, LEMD3, C4orf33, CCZ1, HNRNPA1L2, ETS2, DNAJB12, ZNF620, GLUL, PDCD6, SELENOO, CES2, ST13, GRHPR, TUT7, H6PD, GUSBP11, DPP3, CPSF1, TEX22, HCG25, BAG5, BLMH, POP7, WDR19,
MED30, UGP2, SETD1A, ADIPOR2, MIR320A, DVL2, SGPP1, MBD5, MIR941-2, MIR3180-2, GALNS, GOLGA1, CHRFAM7A, PGAP2, MPLKIP, SLC35E2B, SLC2A8, JUND, BCRP3, TCIRG1, AKAP8, POLG, PDIA3, TRIM37, TMEM42,
ABHD2, SMA4, AP4B1, MRPL23-AS1, SLC39A13, CDK11B, GPRC5C, FAM86HP, USP39, SLC51A, OTOAP1, ZNF552, EPN1, GPX4, FGF19, CGB5, OGA, GTF2IRD2, CCDC50, CENATAC, ZSCAN30, KLC4, MVP, ARRB2, PPP2CB,
TAB3, RPS27L, CST4, ACOX2, FBXW9, ST7-AS1, RBPJ, TGFBR2, LOC390705, DNM1P41, WDR11, CNTNAP3B, NOC3L, SQLE, CKS1B, ZC3H15, RASSF10, CD3G, TMEM39B, WDR43, KAT2A, MVK, PANK1, RPS28, ZNF675,
PPP1R13L, ZNF124, PGAM4, ERO1A, SAA4, H3C4, GPN3, LMTK2, SSX2IP, NFE2L1, NEMF, GUSBP15, GSTT1, ANKZF1, DUSP8, PER1, ABCB6, TSC22D2, DCPH1, ATG5, HLA-L, FKBP2, MIR146B, LOC145783, SNAR-A14,
ZNF626, MIR4449, NOTO, PNKP, TUBB2A, MIR941-1, UVSSA, SMN2, SIGLEC17P, LDHA, H2BC26, SLC60A2, RSRP1, MARCHF8, GOLGA6L6, SREBF1, POLR3D, ZNF274, ZNF561, MIR7-3HG, SLC25A40, CYP4F29P, CAPN11, MGST2, GPHRA,
NFAT5, MLX, LIMK1, MIR3146, IQSEC3, DDX11L10, MKRN2, EIF2S2, PHLPP1, ANKRD1, STC2, CMC2, MAP1LC3B, SHPK, MIR4434, GOLGA6L9, SNX14, RPS3A, MRPL28, KIAA0513, RPL11, NECAP1, NME3, PPCDC, SNX3,
CCNC, ZNG1E, TJP2, ERCC5, METTL8, BHLHA15, KDM2B, SNORA17A, REEP2, H2AX, CLTB, TMEM205, CIMAP1D, PARP4, GTF3C3, MIR1973, RBAK, IDH1, TRIM5, TMEM72-AS1, INSIG2, ZNF776, FABP3, TP53BP2, PTS,
STRADB, EHBP1L1, CFAP68, ESYT2, TUBB4B, EPCIP-AS1, ACP6, ATM, NPC1L1, DHX32, LSM10, PLEKHA3, AHCY, MYG1, SND1, CGB2, HSPE1-MOB4, ZNF503-AS2, LOC645752, GDF15, SLC39A4, NCF1, ZNG1F, SNORD42A, GTF3C1,
TRPV3, RPRD1A, IMPDH2, TLE6, MRPL2, CHPF2, JUNB, MTRNR2L4, INO80B, PABIR3, BLVRB, TMEM43, OTUB1, PDPR, LNPK, SNAR-E, SMYD5, STX8, STK11IP, XPO6, IRF1, LOC283922, B3GALT4, CT45A6, ECI1,
ATP1A1-AS1, RUMY4, GOLGA6A, NLRC4, FGGY, ZNF417, TIMM50, STARD7, TM9SF3, PRAMEF15, PLIN2, STAG3L3, OSTM1, RAB17, SNORD45B, ANKS1A, GPR75, HNRNPC, F2, EIPR1, AIG1, PARP8, FAM168B, DBF4, RNF7,
SRSF4, WHAMMP3, YME1L1, PLGRKT, SNORA14A, TRIM41, ZFAND4, ISG20, COA5, DXO, TBC1D22A, RHPN1, TMEM223, TOMM40L, CXCL17, H2AC19, IER2, ROCK2, SGK2, TCF25, SFXN3, MMACHC, MIR1914, ZBTB7B, PSMD14,
SNAPC5, OGFR, LINC00239, FGFR4, VTRNA1-3, SLC22A4, PAQR4, ENC1, TCF7, YWHAG, ACTMAP, EEF1AKMT3, MED26, NUP62, FAHD2B, HES1, APOO, PALD1, FBXL5, TBC1D15, OGFOD2, TPD52, HNRNPUL1, AGR2, MET,
GHRL, ZNF771, FUNDC2, ZNF263, POLR2J4, CEP95, TRAM1, RPS20, FEM1C, PLAC8, CATSPER2P1, DSTN, DYNC1H1, HOXA4, CD63, FGF7P3, UBXN6, AQP11, RNF19A, NBPF14, SNORD31, MCL1, PRSS36, DPY19L2P1, SESN2,
NFE2L2, GPD1, GLRX2, FAM157B, DHRS2, MIR4734, SAXO2, MRPS18C, RAB13, PIGY, MTRF1L, IGLL3P, FAM66A, PMS2P4, FBXO31, WNT1, BRD3OS, ALG10, MIR4690, ZNF669, ACOT2, DISP1, ANKRD18B, RRP9, DDI2,
GABPB1, QRICH1, MEPE, CTNNB1, GANAB, SNORD35A, TRIM64B, METTL23, PLA2G12A, SNAR-A13, CAMTA1, SOCS1, YIF1A, SUPT3H, FLRT3, GPN1, CRYM, RNF11, SCLT1, LPAL2, STAT6, KDELR2, KIF20B, SYNJ2, ZNF700,
PRPF4, PRPF38A, MIR596, PLEKHO1, BLOC1S1, ENO2, PHETA1, MITD1, TF, GTF3C2, USP6, CSPG5, DHCR7, NEK9, DENND4B, STARD4, JMY, PSAT1, PFKFB4, EEF1AKMT2, CDK11A, LAMP1, ECPAS, DEAF1, MTRNR2L3,
MIR570, MRPL18, ORM1, ANKRD19P, RMRP, KRTAP2-2, PYROXD1, PDK1, PIP4P2, SMAD7, LOC100506083, BCAT2, TREX1, RHEX, FBXO34, MT2A, FLJ42351, INTS6, SCRN2, ZNF664, TUT1, ZNF740, SRI, KMT2E, PTPDC1,
DDX18, CD68, CA9, SMARCAD1, PYCR1, GGT5, HELQ, EIF2B4, TBC1D25, RUFY1, ZNF205, KIF27, SNX17, MAPK14, PDXP, H4C16, EIF3L, DNAJC27, C3orf18, TMEM184C, MCCC1, PSG9, TEKT4P2, ARL5B, PMS2P2,
ZNF107, GGCX, C4BPB, ELF1, TP53I3, ANKHD1, CCNI, DUX4L6, H2AC6, EMC6, PILRB, MARVELD2, MIR499B, SNORD36C, NOL7, COPS5, CNPY2, TRAK2, PGS1, BST2, ABHD17B, GLRX3, FABP5P3, SLC9A8, CRYGC,
UBQLN1, SNAR-C5, INKA2, MIS18BP1, HOMER1, MTHFD2L, PLEKHJ1, UQCC3, MRPS17, H2AC21, IQCF1, STXBP3, ARHGAP19-SLIT1, BORCS7-ASMT, ACVR2B, AKAP8L, SNORD27, ZNF764, RPP38, ACOX1, H2BC4, WDR35, RHBDD3, ANKMY2, NME6,
ZYX, CPOX, LINC00092, MIR1244-1, CDK16, RANGRF, LINC00862, SNAR-A4, ZFAND3, HEXIM1, CCDC38, SNORA17B, LINC00111, SNORD80, ZXDB, LOC100507194, EXTL1, FAM216A, RHBDF2, HK2, NMD3, EIF3I, RIMKLA, CCDC197, TATDN1,
DST, GTPBP2, NCOA4, CPNE2, ZNF117, CCZ1B, CBX3P2, H2BC7, PYM1, AKIRIN1, TLE3, LOC100289656, TNFRSF12A, SMG1, C11orf24, ZMYND8, MROH6, BIRC6, TMEM87A, NME1, MAPKBP1, PPIG, TSPAN4, CENPB, FAM177B,
RPUSD4, STAB1, MTG2, LOC389247, MIR4641, ITIH3, DECR2, SBF2, CD9, RBPMS, ZNF747, FASN, TRIM9, GCSH, TVP23C-CDRT4, KRTAP5-2, STK17A, LOC100132287, VAMP1, PPP4R1L, ARB2BP, GPR137, SIRAL1, RAB26, MIR3187,
NOL12, LRRC8A, ZC3H4, CTHRC1, LOC100288069, DNAJB9, LOC100128361, LOC284865, C2CD4D, AGBL2, HGC6.3, DCAF8, FBLN7, CYP3A5, CAP2, MFSD1, TRIM13, BORA, TMEM87B, WDR82, SPRED2, FKBP7, GTF2H2B, RNASE2CP, CHD8,
MPHOSPH8, CYC1, AIMP2, NUDT17, RDH11, YPEL3, TUBBP5, LOC100507373, PI4KAP2, PRCD, PTBP1, RBP4, TMBIM1, AHI1, PSG10P, PSMA5, GPHRB, PPP4R3B, PHF1, PPP2CA, RAB1A, PARG, MYDGF, ADM, ETFB,
ARID1A, MTRES1, SRSF2, CHI3L2, TIMMDC1, C1orf174, PLIN3, SH3BGRL3, DISC1, SNORD28, FAAP100, SEC62, DCDC1, MRPL55, APOE, WDR33, ERMARD, TAOK2, DARS1, RRP7BP, ARG2, CD320, RRM1, DCAF17, XRN1,
ERCC6L2-AS1, TMEM238, LOC285074, EPHX2, ELMOD2, HIRA, CIB1, NGLY1, CXCR5, ASNSD1, AP4M1, SCAMP3, XPC, CERK, MAP3K13, DUX4L4, DCTN4, LONRF3, SYVN1, DCK, LPXN, RMC1, PPP4R3A, MRPL40, AKR7A2,
LRG1, MZT2A, TUBGCP5, OR4N2, LOC286059, FAM25C, BMP8A, PLAG1, AKAP1, INTS15, EGR2, CLCN3, DCP1A, NDUFAB1, SLC30A9, CFAP53, UBE2H, DUX4L5, TTI2, MRPL16, LOC100128164, PCGF3, RUSF1, LOC100289230, MIR4713,
SNORA64, IKZF5, RPL3, MIR4729, SPATA12, TBC1D3H, UBL7, KIF3C, TBCC, TOMM22, PRNP, FAM27C, ATG7, GNA13, KBTBD7, ZNF513, MNT, SERTAD2, ZC2HC1B, PMS2P5, PHOSPHO1, FBXO38, GOLGA6B, ZNF280A, SHARPIN,
NSUN5, PSG6, LOC100287036, DNAH12, UBE2Q1, BPTF, FAM225B, ENKUR, LOC644189, RETREG2, SLC50A1, PMS2, MRPS11, RNF10, GEMIN8P4, MIR3689E, OCSTAMP, ZNF165, MSI2, LIMS1, SNHG12, AMT, PLS1, SMARCD2, NRF1,
DIAPH1, DNLZ, DUSP10, NBPF3, FAM111B, ADNP, MEIOB, GABARAPL1, SLC35E2A, SNX29P1, ORC1, THAP9, WASH3P, IDS, FOXD4L1, MIR4664, BAGE2, RPP38-DT, KDF1, ZNF668, CHRNA2, STRN3, ZC3H6, DOK2, FAM184A,
RFT1, RPS27, ANKRD13D, NDUFB10, FBXO22, LSG1, POMZP3, TIMM10B, KLLN, ELOA3BP, TMEM52, SNHG5, KRTAP4-9, OSBPL6, MBLAC2, EFNB2, H4C8, SLC25A42, VWA3A, RCOR3, RAB4B, EXOC3L1, NBPF11, HAVCR1, CEP126,
KBTBD4, TEX264, ZNF271P, SETX, POM121L9P, TNNT2, TRAF3IP2-AS1, KLHL11, PFDN2, LOC100506804, LOC286190, GSTA4, OPRD1, OXER1, MRPL30, B3GALT6, YAP1, SNAR-C4, CREBRF, MREG, NADSYN1, SDHAP3, NOTUM, C2CD2L, RELT,
COQ8B, PATL1, S100A6, MAP7D1, PCBD2, TMEM106A, RABIF, ADM5, SHLD2P3, LRIF1, MIR1908, SPATA2L, IBTK, CECR7, MIR425, PLPP5, FAM157A, ARSG, SMCO4, CALM1, SEC22A, POLR2L, TCEAL8, CLEC18A, CHAMP1,
ERI1, HSPA1L, CIDEC, CCDC59, MAN2C1, DDIT4, SPAG4, MST1, SPOUT1, RUNDC3A, RMND5A, AQP7P1, PIGB, EZR, SACK1E, CYB5D2, OR3A1, PRR20D, HERC2P9, DTNA, FIBP, NSDHL, SYT5, ZZEF1, SCARNA2,
INTS12, POGK, ST7-OT4, IFFO1, TRIM46, NEU3, FRG1, RPL13A, TENT5B, HES4, PHF14, ZNF519, POTEF, RPS6KC1, SLC35B1, NCBP2, TMEM14C, ETV2, G6PC1, RPS19, CTSO, ORMDL3, MEF2B, PTAFR, ZFP36L2,
CASP9, TNFSF14, KDM3A, TRAPPC2L, AURKAIP1, MIR4522, RANBP1, PEX13, CD14, CCDC74A, SYNGAP1, ZNF646, ACTG1, MLXIPL, HERC2, EIF4E2, PLD3, GPR75-ASB3, LOC642236, ABCA1, HGD, UBR5, TRIM74, PPP1R3C, SLC19A2,
GLDC, MIDN, GUSBP4, ANKRD39, SNORD114-27, SETBP1, TBC1D3F, MPV17, ZNF20, SOWAHC, MIR3655, TRIM43B, STAG3L2, CCDC148, SLX9, ABHD14A-ACY1, BMS1P1, FAM86DP, TINAGL1, PCSK9, LIN54, C8B, GEMIN7, NDRG2, GANC,
AP4S1, C2orf76, GCN1, SNUPN, CHCHD5, RPL10, ZNF3, ZNF516, ZMIZ1, LAP3, LRRC1, CNOT11, FAM174C, HSBP1L1, LEKR1, KLHL7, CSNK1G1, CROCCP3, NUP210L, ZFAND5, MIR4728, FSTL3, KRTAP5-10, ZFAND2A, MRPL46,
NRBP1, TRIP13, MTMR11, REXO2, ZNF362, RASA4CP, RFTN2, RCE1, PRRT2, FBXO28, TIGD2, SUB1, DUSP7, RAD23A, RPL18, OXSR1, SNORD87, PHF7, TSPY1, KCTD11, BZW2, GTF3C5, SOD2, CFAP44, PIWIL2,
TAF11, IQCN, CCDC190, NTMT1, SNORD77, CDC6, HIBADH, LOC613037, APOL4, TTC19, TCF3, ING4, LOC388242, SLC36A4, CALM2, SP100, MAGED4B, SPDYE8, PARP2, TYMSOS, AP5S1, PGAM5, GPAT2, MALAT1, PLG,
ARRDC2, CCDC97, RNASEH2B, SAC3D1, CDC37L1, MIR3651, GDPD5, ING1, TTC33, PTPN1, CALCOCO2, PGAM1, DUX4L3, LDLR, TM4SF1, TMEM259, ATP6V0A1, SUSD2, GUK1, TRIM64, SUMF2, SLX1B, TMEM116, FAM91A1, SPPL2A,
CHAC2, SEC23B, H2AB1, FAM131A, C18orf32, MIRLET7A1, TFE3, GNPTG, RPL37, FAM182B, LINC00313, STRADA, RMI1, XPNPEP3, CNNM2, COQ3, SLC49A4, LOC154761, ARL1, NIT1, CCL15, ALCAM, MIR4461, C9orf50, QSOX1,
ODR4, FCGR2A, MRM3, PSG4, SERF2-C15ORF63, MAPK12, TMEM150A, LOC100129046, HMGXB3, SOAT2, GPATCH3, PNPLA3, GCHFR, ETNK2, DEPP1, PFKFB1, GGTLC2, CARS1, IPO13, YWHAZ, DDT, LOC148413, FOXD4L6, LOC646903, CRTC2,
TRIM47, TMED1, GTF2H2C, AHSG, SUGCT, CT45A1, ZNF765, SRBD1, LOC100507577, MT1E, RUFY4, MBD2, CLSTN3, H2AC12, URGCP, ABCE1, TRIM64C, ITGA2, SCFD1, SLC35G6, SCARA3, SMAD3, LATS1, SLC17A9, GFOD2,
VAT1, DRAM1, ZNF589, GYG1, MIR1539, LOC643770, GTPBP1, ATP5MGL, FAM161B, MRPL12, MIR3180-1, CYBA, KCNMB3, TMPPE, TUBG2, PTPN14, PSMD3, TEN1-CDK3, N4BP2L1, EAPP, MIR3658, LRP8, PHF23, SSH2, TENT4A,
IFITM1, ETF1, MIR33B, GARS1, TMT1B, MIR423, PIKFYVE, NR2C1, MRPL45, TMEM161A, GAL3ST2, PHPT1, KRABD5, PTPN23, FAM156B, ANKLE2, MIR4470, COX16, MYLK3, HACD3, ITGAX, TUBAL3, TKFC, KCTD5, SLC12A7,
FKTN, FAM27B, EXOC6B, ZNF184, PINK1, PSG11, MRPS28, FPGS, MAGI2-AS3, CELP, RUSC1-AS1, ZFAND2B, THUMPD3, WDR5B, MIR3652, MTRR, HTN1, AP2A2, SPDYE5, APOL1, TFEB, REX1BD, MIR375, ARL8B, SLC13A5,
CT45A5, ISX, ARGLU1, SUPT5H, BHLHA9, ZFP91-CNTF, ABITRAM, CIP2A, ATG16L1, NUCKS1, SPIDR, ZMYND10, DYNC1I2, HNF4A, RELB, TIGD3, APOA1, SPEN-AS1, BAD, LARP4, SLAIN2, TOMM34, LOC439994, AMZ2P1, WBP2,
ODC1, H1-4, MBNL1, OSBPL2, GNRH2, COX20, SLC10A3, AAMDC, SLC25A13, HTR7, RPS7, MOCOS, POLG2, PTCHD4, PPIAL4E, CUEDC2, TIGD6, H4C4, GOLGA6L10, SNORD50B, GTF2IRD1, BBS1, DCUN1D3, H1-0, PHYH,
ZNF717, COMTD1, KRTAP10-6, INAFM1, EIF2S3, KIF1B, ASXL1, PRKAB2, LNX2, BUD31, RPLP0, SLC7A11, AQP3, USPL1, LOC100130093, SLC1A4, MIR200C, C11ORF48, SLC7A1, TACC2, PXT1, ARSL, UFL1, OSMR, PRKAG1,
ARL11, QPRT, SPOP, LOC100129148, MIR647, UGDH, NCBP1, H1-10-AS1, ATG16L2, VPS35L, MIR1282, POLR1D, ATP8B3, MED15, C19orf47, IPPK, CUL9, IQCH, RERE, CHPF, PLEKHA7, RC3H2, ZHX2, APOB, ZNF710,
ZFP30, TRMT2A, YIPF6, PHF11, GOLGA2, RPL23AP53, RRP1, GLI4, LURAP1L, NSUN5P2, FDXR, EGLN1, ERP29, POLR2C, PSMB10, AGBL5, LINC00159, RAPGEF5, FAM86EP, MFN2, CD3D, GTSE1-DT, TMEM135, ZGPAT, KBTBD6,
ACADVL, HMGB1, REXO1L2P, RASAL2, ZNF512, PTMA, GOT2, ARIH1, ASF1B, SLC22A7, CISD3, LOC646862, IQCE, ZCRB1, SFR1, LOC100129034, TMEM65, MIR3191, B3GALNT2, ASB6, FKBP14, SNORA67, HNRNPA0, KLHDC7A, KCNK7,
IL4I1, TOR1AIP2, PPIL4, RTRAF, PCK1, IL31RA, PSTK, AMN1, CLCC1, ZNF670, ACTR3, TLL2, CSRNP1, HEG1, CORIN, PSG5, GMDS, PVRIG, SYNE4, CNP, ZNF701, PNMT, LOC149950, CHST14, PMF1-BGLAP,
FLJ36000, NUTM2G, PKP3, HNRNPK, HSD17B12, CCDC88A, GHRLOS, MS4A6E, SAMD4B, IRF2BP2, MIR2392, VPS25, MAPK8IP3, DDB2, SNORD114-29, BRMS1, GZF1, NSMF, MTCH1, ADGRF3, DENND5A, MYL5, ODF2, SNAR-A9, SNAR-A5,
KMT5A, SERP1, CAPN8, RLIM, SNORD83A, DHRS12, HMGN1, NSFL1C, ADSS1, CSRNP2, CAPRIN2, IGFBP2, SMIM24, AVIL, VPS72, BUD13, ATAD2, FLVCR1-DT, AZGP1P1, PIGH, MOB4, TP53INP2, CCND1, CDC50CP, PEX39,
NEK10, PIGA, NAGS, POLD1, ELOA3P, HSPB8, KIF5C, MIR22, PTP4A1, FADD, GPR85, SNORD47, ATF4, MTERF3, RABL2B, FOXJ3, HPR, C10orf90, BHLHE40, BRD9, SLC6A6, ZNF674, ZNRF2P1, REXO1L1P, TIPARP,
DDX5, SH2B1, AKR1C2, COXFA4L3, CCDC92, MIR499A, IK, SAE1, SNX25, SNORD114-20, NEURL3, PAQR8, SUV39H1, UPK3B, HDAC10, ZNF860, PIP5K1C, GSE1, SNORD2, GTF2A1, CILK1, WASH5P, TVP23B, RUSC2, TEDC2,
PRR20C, SUMO1, LOC440434, AARS2, IARS1, MIR3178, NID1, MIR3177, EFCAB11, ABCC6P1, RTN3, FTH1, BCAP29, SLC37A2, SNHG20, MEFV, ABCC2, TMEM18, ZC3H10, FBXO36, ATG2A, RSRC2, MTTP, CLUH, PLAA,
LYSMD3, ZXDA, POFUT1, RRN3P3, GLI3, NR2F1, JAG1, ZBTB43, SIN3A, RETSAT, NME1-NME2, SERPINF2, SOCS7, HEXA, ACSL3, PHLDA1, TTPAL, SERPINA10, USP35, LOC100289561, AMOTL2, PARP3, PLOD2, ARHGEF12, CENPN,
MED29, VSIG10L, INPP5E, DLST, WDR27, TARS1, PMS1, PRX, BTBD10, SLC25A3, THUMPD1, SPSB2, SNRPA, TGIF2, PRPSAP2, ADNP2, THOC6, C19orf25, MPHOSPH10, PDZD7, FOSB, EIF3CL, RCOR1, STK10, SEC24A,
MUC1, ANG, SUOX, TMEM41A, COTL1, LINC00114, SNAR-B1, TPST1, ZCCHC4, MNMIP1, TOB1, PREPL, MIR4521, TMEM120A, UCN2, NFATC2, CSKMT, CTNS, CLPX, CAMKMT, C3orf52, RNASET2, LGR5, MMP23A, ADAMTSL2,
STK40, OR1D4, ATP9B, LOC100287792, ARFGAP3, SNORD57, MIR3926-1, B3GNT9, DDX11, AHNAK2, DAGLB, GDPGP1, FUT6, COMMD5, MSL2, MROH1, FAM133B, SDR39U1, TNFAIP1, HMGCR, SNORD58C, DSP, SCO2, ZNF277, RMDN3,
NIPSNAP2, MYCBP, SGMS2, IL23A, CLTC, C7orf25, IL11RA, ZNF321P, LOC100507053, CTNND1, RAD52, LOC642846, SLC25A25, MTHFR, BBIP1, MED1, AZI2, LOC286359, WNK4, PIANP, IRAK1, SERINC3, ESAM, CLDN22, TMF1,
DLAT, ARHGAP11A, NXT2, NDUFS3, H4C14, RNF166, RNF123, DUSP1, PPIAL4G, SCN11A, SLC27A5, CCN2, NBPF9, RRM2, OLA1, SNCG, ZNF587, H2BC20P, CEBPA, ID2, SCD, PAIP2, SNORA84, NOP2, FNTB,
HSPA6, KARS1, SNX5, ARID3A, NDUFC2-KCTD14, TMEM191A, GTF2E2, GFM2, RGS5, PICALM, MIR4530, EGLN2, MIF, YTHDC1, GAPDH, SPSB3, ABCD1, LINC01590, MIR1976, ESCO1, ZNF331, MIR4471, ATXN2, TGFB1, ZNF446,
KHSRP, ENPP7, GSTT2, AKAP13, ZBTB25, BTG3, POFUT3, SLFN12, TBL1X, NDRG1, RPL38, SNAR-A12, AFG3L2, MIR219B, COG8, PCF11, SHOC2, SNORD75, TEN1, APTX, ORM2, CSTF3, HERC2P7, PLK3, RPL29,
RNASE3, ROM1, LSM5, METTL26, EIF4B, TSPY3, STAT5B, C2orf15, RGPD6, SF3B4, MIR4784, PIK3IP1, RASA4, MIR3654, SNAR-A1, PIP4K2B, CPLX2, SLC35D2, HUS1, XTBD1, TYMS, GNPNAT1, CHEK2, RRP7A, CRELD1,
CTU2, EIF1B, CENPU, FASTKD2, PSMG1, NIP7, KIAA1958, DUSP3, CHEK1, NDUFV3, TWF2, BORCS7, RFC5, TMEM79, COQ4, LOC100630923, TIGD1, ZDHHC4, CES1P1, COL12A1, F7, AS3MT, TMEM184A, PSMF1, MTRNR2L6,
ICE2, PRKRIP1, ZBTB6, KMT5C, SOX12, CELF1, SNHG10, DNAJC4, NINL, MTRNR2L1, ZNF778, SERPINA5, SIGMAR1, MIR661, SERPIND1, FST, ATL2, SUPT20HL2, PGK1, INTS1, TYW1B, MRM1, GPT2, SPATC1L, SCARB1,
HCFC1R1, PRR20A, INTS10, EML3, SH2D3A, ANAPC10, DTYMK, LRRC73, TATDN3, ACBD5, PDXDC1, NPEPPS, ZKSCAN2, TMEM221, ANKRD20A3P, UQCRH, SGSM3, SNORD46, THOC5, ATG9A, ING2, INHBE, MDM4, NUAK1, ZKSCAN1,
REEP6, HSD17B7, GTF2H1, CCL26, GKAP1, CPT1C, TET1, HNF1A, LEFTY1, SPRY2, USP19, MIR4754, MIR4257, HMGN4, ARF1, MICALL2, H2BC3, FOXA1, CDC7, SEMA4C, SNAR-A6, OR3A2, C8orf58, EIF1, SPRN,
PCID2, LEAP2, POP4, RECQL5, AEN, MIR3615, ZNF706, PLEKHH3, PPP3R1, KIF21A, LGI4, MINDY2, API5, TM7SF2, COL6A1, SCAMP1, JADE2, CFAP20, GIN1, SMG5, DNASE1, KRTAP10-4, KRTAP4-8, OXTR, ERBB3,
BCL2L11, SNORA57, RNF125, LRP11, CTTN, MEPCE, SAR1A, COPB2, MIR1226, BDKRB2, ANKRD20A4P, RAB5IF, ABRAXAS2, MPZL2, HNRNPH3, SYT15, UPP1, PIGS, KLHL5, OR4F21, DENND5B, SEPTIN10, GUSB, RPS6, VMO1,
LOC541473, ANKRD20A11P, ALKBH5, ANGPTL4, TPTE2P6, NPIPB3, SUPT4H1, MIR219A2, MIR1915HG, TFDP1, HPS1, TRAPPC1, MZT1, MRTFA, KRTAP2-1, MYH16, SLC5A11, PKN1, BOC, RCAN3, NCK1, MIR3188, KPNA2, MIR3661, TXLNA,
U2SURP, CNN3, ZC3H18, YJU2, CEP170B, VRK2, TRMT10A, PPP1R37, RB1CC1, GATA4, LRP2BP, RBM7, ANO8, BRCA1, C1orf52, TPD52L2, PI4K2B, CGB3, TSR1, H4C11, ATP2A2, GUCD1, ACSL4, ZNF43, LRIG1,
ZMYND11, KRT19, POP5, TGS1, ART4, H2BC6, WDR45, MIR26B, TRUB2, POLR2J3, EXOC3L4, TMCO1, PPP1CC, SNORD114-26, MZT2B, TEAD2, EEF1G, NEBL, CAPRIN1, ATP6V0C, BAGE4, MTA2, SSBP1, MIS12, PSMD7,
OR4F16, TRPC4AP, SETD5, RPN2, CEMP1, LRRC8E, PLAGL2, ZNF441, SNAR-B2, SLC25A17, LOC606724, RALB, CLK1, KIAA0232, ARL17A, ANTXR1, PPP1R15B, CCDC138, ASCC1, ATE1, POTEH, SP4, IFT20, SCAF1, H2BP1,
EMP3, RPS16, NUDT15, LTN1, SHC1, ANKRD20A1, SPHK1, TMEM101, H3C15, GTF2IRD2B, H3-3A, ST7, WDR12, PIP4P1, RILP, KIF15, NFX1, NAT8, HNRNPDL, HJURP, PRPF31, MIR22HG, LINC00235, FBXL17, TNP2,
MED17, RIMOC1, GNG3, RANBP2, PHB2, GTPBP3, STAT3, PTPRH, SMPD4, CALM3, SERBP1, SH2D5, NAGPA, CENPW, MIR4321, DUSP6, NKIRAS1, CASC3, FHOD1, SNHG1, HYPK, GATD3, NUP133, ITGB5, SNORD37,
H4C2, HCLS1, NANP, ATAD2B, RCCD1, PPP1R15A, SHCBP1, GOLGA8EP, MIR4638, MIR4651, ZNF25, CEBPB, ERRFI1, RAB9A, EPS8L3, EPS8L2, PGAM2, GMCL1, METTL2B, TMEM170A, RCAN3AS, SLC3A2, ESYT1, CDK10, SHTN1,
CCDC183, MIR1253, NUCLEOLIN, C18ORF21, COL16A1, KATNIP, RRAGC, LOC440910, RPGR, ANKRD20A2P, SLC30A7, TBCE, SLC9A1, SCARNA13, LRRC8B, SNHG7, STK35, IQUB, SLC25A36, DONSON, GADD45A, ARL6IP6, H2AB2, TM4SF19-DYNLT2B, CD58,
RNF24, TSPO2, SNORD55, TXNDC12, ASNS, APOBEC3F, TNFRSF18, ZNF683, BMF, AIFM2, H4C5, ZBTB4, THBS1, PLPBP, EIF4G2, GOLGA6L1, PAPLN, GOLGA5, AFG2A, TMEM105, ZNF7, GID8, EEA1, CCDC17, TMEM37,
DOT1L, LOC644172, PCDHB13, RMND5B, IGSF23, UROD, SDF4, B4GALT3, PLEKHG2, STX18, ASH1L, SLX1A, KATNBL1, DCAF11, ZZZ3, MIEF1, EXD3, ZNF705D, SRSF5, MGME1, CD109, BLOC1S1-RDH5, NTN4, MFNG, BAGE3,
LCAT, LOC100132215, MIR933, RASSF3, H3C14, LOC100132352, CYREN, ZNF813, POLR1F, PPP1CB, MISP, CASTOR3P, SNORD114-24, SLC25A44, RPS2, HERC4, NDUFA7, RGPD8, CETN2, SMN1, TFAM, CST1, AP2M1, FOXD4L5, PLEKHA8,
PRMT9, SLC26A9, ARFGEF2, GGT3P, MSMO1, RAB42, GBP2, FBF1, NIPAL1, CLDN9, MTF2, HGH1, MIR3142, ARFIP2, NPAS4, MRPS26, ADIG, DOCK4, RABL2A, EIF3J, ZNF367, HSBP1, APOH, WDR59, PEG3-AS1,
WDR70, TTC28, GXYLT2, ZNF789, ABCG2, SNAR-A3, BAZ1B, DDX12P, ZBTB40, ZNF596, TMEM80, ATG10, AGT, MAZ, FNBP4, SECISBP2L, PHF21A, CHCHD4, APOA2, MIR4516, PPIAL4A, DHX33, HTN3, SERPINB8, IFRD2,
RPS15A, FLNC, DPM2, MAGI2, CARNMT1, GET4, PA2G4P4, SCN9A, SOX9, FAM86C2P, SNX1, CKMT2, SRP72, TAF1D, TAF10, RABGEF1, HKDC1, TRIM8, PDE4A, ZSCAN25, HCRT, RAPGEF6, GOLGA8CP, RANGAP1, SUPT16H,
ZDHHC14, MDK, DOCK7, DCLRE1B, TAGLN2, MTSS2, FOXK2, CRBN, C11orf71, SLC67A1, DEDD, LATS2, PTGR1, NEU1, USP18, INTS4, NUMB, MIR374A, PI4KAP1, NR6A1, ZNF227, ANXA8L1, MIR561, UNC13D, GK,
H2AC11, CYP2D7, VNN1, ZCCHC14, GREB1, MRPL45P2, KIAA0753, AFMID, DYRK3, P4HB, DDX11L2, CRKL, NDUFS7, POLR2B, DERL2, RAB29, CA5A, FAM66E, SLC22A10, SEC16B, DHRS4L1, MBD6, RHOF, ANKRD23, NDUFC2,
PBLD, HECTD1, NFIL3, UBALD1, CYP2B6, PRR7, NF1, FAM90A1, IFI30, MBD3, NQO2, NT5DC2, UVRAG, LUC7L, SNAR-A8, ABT1, DUSP14, NAGK, SRP9, DIDO1, URM1, HDAC11, BFAR, KRTAP3-1, METTL2A,
POLL, CCNP, RPL23A, ARHGAP27, TMIGD1, FASTK, RECQL4, MVB12A, GALE, SUN5, FADS1, EPHX3, MIR3649, RNF43, GOLGA8F, DUSP28, ANXA2P2, GNA12, LRTOMT, KRT18, JMJD4, KDM3B, LRP1, HEMK1, BCL2L2-PABPN1,
SCRIB, EXOSC6, NRADDP, TMEM156, H2AZ1, LAMB3, TOP3B, ATF3, CCDC144A, NIPAL2, GPATCH2L, ILF3, MCCD1, DCAF16, EXOG, AHI1-DT, SERTAD3, NDUFA5, CCDC142, ARHGAP11B, CX3CL1, CIAO1, LOXL4, GATB, SNTB1,
ERV3-1, CD2BP2, CDC26, ZSCAN31, IGFLR1, SLC35A2, GEMIN4, ORC2, C15orf62, ERLN, WDFY1, ARL6IP5, KLF3, SEPTIN14P20, MAP2K7, SNORA78, HPN, ZNF76, LOC100093631, TAF1C, PHKG2, MRPL38, MIR718, SNORA10, RSPH3,
BNIP3, SCAP, KLRC2, HPS5, GINM1, ATF5, TNNC2, TPRN, MRPS23, SMC6, KDM7A, RBP5, ZNF451, FAM13C

Gene set: FOSL2_HepG2_hg19_1
